Leukocyte antigen CD37 (CD37)
Therapeutic Target Database, clinical trial target

Gene: CD37
Synonyms: Tspan26; Tspan-26; Tetraspanin26; Tetraspanin-26
Class: Tetraspanin
Function: extracellular exosome, immunological synapse, integral component of plasma membrane, membrane, cell surface receptor signaling pathway.

Drugs by highest clinical status
Phase 2: Otlertuzumab (inhibitor); BI-836826; IMGN529; Naratuximab emtansine
Phase 1/2: TRU-016 (modulator); GEN3009
Preclinical: 212Pb-labelled aCD37
